Organism: Mus musculus
Source: miEAA, GO Annotations indirect mature

microRNAs (11):
mmu-miR-133a-3p, mmu-miR-182-5p, mmu-miR-207, mmu-miR-3064-5p, mmu-miR-3085-3p, mmu-miR-466d-5p, mmu-miR-466i-5p, mmu-miR-466k, mmu-miR-466l-5p, mmu-miR-5116, mmu-miR-9-5p

microRNA set: cellular response to vasopressin (GO:1904117)
